# Interleukin-10 signaling

Organism: Rattus norvegicus
Source: Reactome, Enrichment Map gene sets
Note: members projected from human orthologs

Genes (6):
- Il10rb (interleukin 10 receptor subunit beta)
- Il10ra (interleukin 10 receptor subunit alpha)
- Il10 (interleukin 10)
- Tyk2 (tyrosine kinase 2)
- Stat3 (signal transducer and activator of transcription 3)
- Jak1 (Janus kinase 1)

Identifier: 10185647
